GO term: histone octamer slider activity
Species: Candida dubliniensis CD36
Database: Gene Ontology annotations
Description: A chromatin remodeler activity that slides core histone octamers along chromosomal DNA.
Identifier: GO:0140751
Synonyms: histone octamer sliding activity
Parent terms: is a ATP-dependent chromatin remodeler activity
Aspect: molecular function
Evidence codes: IEA electronic annotation

Genes annotated directly (1):
- CD36_82450 (RSC chromatin remodeling complex ATPase subunit): enables, IEA
